Organism: Homo sapiens
Source: KEA3, Cheng.KSIN library
Content: kinase-substrate interactions compiled by Cheng and colleagues

Substrates (5):
ASAP3 PRKCB SRXN1 TRIM26 EGFR

Kinase: ACVR2B (activin A receptor type 2B)
